# exocrine cell

Organism: Danio rerio
Source: Alliance of Genome Resources curated wild-type expression
Aspect: zebrafish anatomy

A cell of an exocrine gland, i.e. a gland that discharges its secretion via a duct.

Genes expressed here (3):
- ptf1a (pancreas associated transcription factor 1a): (Hatching:Long-pec, RNA in situ) PMID:26392552
- ppdpfa (pancreatic progenitor cell differentiation and proliferation factor a): (Larval:Protruding-mouth, RNA in situ) PMID:19067490
- prss1 (serine protease 1): (Larval:Day 5, RNA in situ) PMID:19067490; (Larval:Protruding-mouth, RNA in situ) PMID:19067490

Identifier: ZFA:0009092
Synonyms: exocrine cells
Parent terms: is a cell
